# negative regulation of constitutive secretory pathway

Organism: Rattus norvegicus
Source: Gene Ontology annotations
Aspect: biological process
Evidence codes: IEA electronic annotation; ISO sequence orthology

Any process that stops, prevents or reduces the frequency, rate or extent of constitutive secretory pathway.

Genes annotated directly (1):
- Rab33b (RAB33B, member RAS oncogene family): involved in, IEA; ISO

Identifier: GO:1903434
Synonyms: down regulation of constitutive secretory pathway; down-regulation of constitutive secretory pathway; downregulation of constitutive secretory pathway
Parent terms: is a negative regulation of exocytosis; is a regulation of constitutive secretory pathway
Regulates: negatively regulates constitutive secretory pathway
